Organism: Canis lupus familiaris
Source: Gene Ontology annotations
Aspect: biological process
Evidence codes: IBA biological aspect of ancestor; IEA electronic annotation

Genes annotated directly (1):
- FTO (FTO alpha-ketoglutarate dependent dioxygenase): involved in, IEA; IBA

GO term: RNA repair
Any process that results in the repair of damaged RNA.
Identifier: GO:0042245
Parent terms: is a RNA metabolic process
